Organism: Mus musculus
Source: miEAA, miRTarBase mature

microRNAs (8):
mmu-miR-124-3p, mmu-miR-181a-5p, mmu-miR-181b-5p, mmu-miR-181c-5p, mmu-miR-181d-5p, mmu-miR-3572-3p, mmu-miR-466q, mmu-miR-669f-3p

microRNA set: Fam69c
